Curated Gene Ontology annotations of one organism
Evidence codes: EXP inferred from experiment; IDA direct assay

oleate 12-hydroxylase activity (molecular function, GO:0102517)
- FAH12 (Oleate hydroxylase FAH12): enables, IDA PMID:22370951; enables, EXP PMID:18467452; enables, EXP PMID:27830762

omega-3 fatty acid desaturase activity (molecular function, GO:0042389)
- FAH12: enables, IDA PMID:18467452

oxidoreductase activity, acting on the CH-NH group of donors, NAD or NADP as acceptor (molecular function, GO:0016646)
- easG (Agroclavine dehydrogenase): enables, IDA PMID:21494745

phosphatidylcholine 12-monooxygenase activity (molecular function, GO:0050183)
- FAH12: enables, IDA PMID:18467452

tryptophan dimethylallyltransferase activity (molecular function, GO:0050364)
- dmaW (Tryptophan dimethylallyltransferase 1): enables, EXP PMID:14732265

ergot alkaloid biosynthetic process (biological process, GO:0035837)
- easG: involved in, IDA PMID:21494745

fatty acid metabolic process (biological process, GO:0006631)
- FAH12: involved in, IDA PMID:22370951

Organism: Claviceps purpurea
